Therapeutic Target Database, successful target

Drugs by highest clinical status
Approved: Gallamine Triethiodide (antagonist); Methacholine Chloride (inhibitor); SMT-D002 (agonist); Methylscopolamine (antagonist); ACECLIDINE (inhibitor)
Phase 2: FP-1097 (antagonist)
Discontinued in Phase 2: Otenzepad (antagonist); PSD-506 (modulator)
Discontinued in Phase 1: SCH-211803 (inhibitor)
Terminated: BIBN-140 (modulator); Sch-57790 (antagonist); BIBN-99 (modulator); AQ-RA-741 (modulator); HIMBACINE (inhibitor); Alvameline (modulator)
Investigative: (R)-4-[2-[3-(4-methoxy-benzoylamino)-benzyl]-piperidin-1-ylmethyl]piperidine-1-carboxylic acid amide (Ro-320-6206) (antagonist); 2-(4-Diethylamino-but-2-ynyl)-isoindole-1,3-dione (inhibitor); METHOCTRAMINE (inhibitor); CMI-936 (agonist); CARAMIPEN (inhibitor); Green tea (agonist); CMI-1145 (agonist); 1,1-diphenyl-2-(3-tropanyl)ethanol (inhibitor); PTAC (agonist); AF-DX-384 (modulator); Propionic acid 8-aza-bicyclo[3.2.1]oct-6-yl ester (inhibitor); Acetic acid 8-aza-bicyclo[3.2.1]oct-6-yl ester (inhibitor); GNF-PF-5618 (inhibitor); 1-Methyl-1-(4-pyrrolidin-1-yl-but-2-ynyl)-urea (inhibitor); 1'-Benzyl-3-phenyl-[3,4']bipiperidinyl-2,6-dione (inhibitor); 2,8-Dimethyl-1-oxa-8-aza-spiro[4.5]decan-3-one (inhibitor); FM1-10 (inhibitor); 3-Methyl-7-pyrrolidin-1-yl-hept-5-yn-2-one (inhibitor); 3-(3-benzylamino)-piperidin-2-one (inhibitor); BRL-55473 (inhibitor); 6-Dimethylamino-2-methyl-hex-4-ynal oxime (inhibitor); FM1-43 (inhibitor); 7-Pyrrolidin-1-yl-hept-5-yn-2-one (inhibitor); N-(4-Dimethylamino-but-2-ynyl)-N-methyl-acetamide (inhibitor); Benzoic acid 8-aza-bicyclo[3.2.1]oct-6-yl ester (inhibitor); SULFOARECOLINE (inhibitor); 3-Tetrazol-2-yl-1-aza-bicyclo[2.2.2]octane (inhibitor); 7-Dimethylamino-3-methyl-hept-5-yn-2-one (inhibitor); N-methoxyquinuclidine-3-carboximidoyl chloride (inhibitor); 7-Dimethylamino-hept-5-yn-2-one (inhibitor); 2-Methyl-6-pyrrolidin-1-yl-hex-4-ynal oxime (inhibitor); N-methoxyquinuclidine-3-carboximidoyl fluoride (inhibitor); FLUMEZAPINE (inhibitor); ISOLOXAPINE (inhibitor); A-987306 (inhibitor); ISOCLOZAPINE (inhibitor); 4-(4-butylpiperidin-1-yl)-1-o-tolylbutan-1-one (inhibitor)

Function: The muscarinic acetylcholine receptor mediates various cellular responses, including inhibition of adenylate cyclase, breakdown of phosphoinositides and modulation of potassium channels through the action of G proteins. Primary transducing effect is adenylate cyclase inhibition. Signaling promotes phospholipase C activity, leading to the release of inositol trisphosphate (IP3); this then triggers calcium ion release into the cytosol.
Class: GPCR rhodopsin
Synonyms: M2 receptor; CHRM2
Gene: CHRM2
Target: Muscarinic acetylcholine receptor M2 (CHRM2)
